regulation of protein autoubiquitination
Mus musculus, Gene Ontology annotations

Any process that modulates the frequency, rate or extent of protein autoubiquitination.

Identifier: GO:1902498
Synonyms: regulation of protein auto-ubiquitination; regulation of protein auto-ubiquitinylation; regulation of protein autoubiquitinylation; regulation of protein self-ubiquitination; regulation of protein self-ubiquitinylation
Parent terms: is a regulation of protein ubiquitination
Regulates: regulates protein autoubiquitination
Child terms with annotated genes: positive regulation of protein autoubiquitination (3); negative regulation of protein autoubiquitination (1)
Aspect: biological process
Evidence codes: ISO sequence orthology

Genes annotated directly (1):
- Sash1 (SAM and SH3 domain containing 1): acts upstream of or within, ISO PMID:23776175

Further genes annotated to more specific terms (4):
- Lrrk2 (leucine-rich repeat kinase 2)
- Marchf7 (membrane associated ring-CH-type finger 7)
- Mta1 (metastasis associated 1)
- Rbx1 (ring-box 1)
